NKX2-1 (NK2 homeobox 1)
Homo sapiens, ChEA3 tissue library, all tissues

Content: genes co-expressed with the factor in samples of this tissue

Co-expressed genes (300):
SFTA3 DLL1 ASCL1 SLC34A2 SFTPB GSX1 MBIP NAPSA SFTPD SFTPC SFTPA2 C16orf89 ROS1 ABCA3 SFTPA1 AGER ATP13A4 IFT81 ZNF461 SFTA2 ADGRF5 AC090774.2 LHX8 CLDN18 GGT3P
DLX2 TSHR AC009963.3 TG FMO2 ZNF85 LHX6 IYD DLX1 DUOX1 MRFAP1L1 COX8C SMARCA5 FOXE1 MLLT11 NUDT11 RP11-350D17.3 SOX6 HNRNPDLP2 C1orf116 CYP2B7P ATP11A EID1 NDNF YWHAQ
HDGFP1 LAMP3 RP11-529F4.1 RP11-330C7.3 RCN2 RP11-386G11.11 RTKN2 EPAS1 CUL5 SOX11 EMP2 FNBP1L PPP2R3C STXBP4 HDAC2 DDX5 SNRPEP5 KNOP1P4 DUOXA1 ZNF253 THAP2 IVNS1ABP NPNT TRIM36 GKN2
GSTA4 BRD3 EIF4A1P12 SLC22A31 SOX4 INMT FOSL1P1 DLX5 ATF7IP SMN2 SCNN1A CTB-95B16.1 SLC16A9 RP11-501C14.7 PROX1 GGT4P MAGED4B CTSH NHSL1 RP11-208G20.2 KRT16P2 CACNA2D2 VEZT PSMC6 TMEM100
SYBU SETBP1 SUSD2 PLA2G4F AC087163.2 AMY1C CPM ARL2BP ZNF402P RPS20P1 PCDHA3 AASDHPPT SCN7A PAX8 MORF4L2 GNG5 KLHL9 BTF3L4 UNC13B NPM1P13 EFCAB14P1 GUSBP8 RP11-490D19.8 ENAH MACROH2A2
RSPRY1 TMEM125 CRB1 KHDRBS2 RTN3 FCN3 TERF2IP HNRNPDL RPL22P18 CTD-2182N23.1 LPCAT1 TPO KCNH8 SCGB3A2 INPP5J JAM3 RO60 CBR4 RTL8B MAGEL2 RP11-17M15.2 CYP2D8P JPT1 SLC16A14 SHROOM4
MTRNR2L12 KLHL7 SLC26A7 GRIK2 DPY19L3 MUC1 KIF5B CAPRIN1 FSD1L FRMD4B HSPE1P6 AQP1 HSPE1P8 ZNF195 GOLT1B DHX40 TMSB15B TMSB15A TXNDC16 ZNF254 IMMTP1 PNMA1 FBXO16 HNRNPA3P7 ADAMTS7P3
AC007559.1 CALM2 CLIC5 UBQLN2 RP11-447H19.3 PFN2 HSDL1 ZNF770 ATAT1 ZNF292 RP1-206D15.5 SMARCE1 LMO3 CHMP1B SLC26A9 EXOC5 HNRNPA1P52 NCBP2 IFT57 CADM1 CRMP1 DCTN6 ZNF708 EIF4G2 MARCHF5
GPRC5A IDI1 MAP2 ESYT3 STMN1 SLC26A4 DLX6 AC108039.3 TBX4 DGKB LMO7 PCDHA8 COP1 ZNF501 FOXG1 GPR19 PRR36 CAPN8 GALNT14 ZFP1 SRP14 TUBB3 PPA2 HNRNPK PGC
GSX2 PRKAR1A THBD NAP1L4 PLS3 ATAD1 HNRNPH2 TSG101 SEC11C ANAPC13 FANCL PLEKHH2 RP11-463D19.2 RP11-137J7.3 MACIR CYP4B1 DOCK9 FXYD6 GDAP1 CRTAC1 PSPHP1 TSPAN13 TIA1 PON2 NREP
HS6ST2 C4BPA PCDHB2 CTC-830E23.1 MAGED4 RHOBTB2 ANKRD26 AC007326.1 ZFAND6 RAB1A TCIM PCDHA7 NRXN3 CHD7 OCIAD1 MRPS10P1 C18orf32 ITGA9 MTERF1 ZNF845 DNAJC8P1 NOL4 CEP170P1 SRP9 WSB1
ZNF462 GNG2 NXPH1 GTF2I AFF2 SCGB3A1 IP6K2 MALL RP11-963H1.1 RP13-608F4.5 CTD-3006G17.2 KCNJ16 CEP68 USP3 SDCBPP3 ZUP1 INSRR STK32A SCEL PTPRB MCTS2 ZSWIM5 MAGED1 SLC25A3P2 ELOCP31
